# positive regulation of kidney development

Organism: Homo sapiens
Source: Harmonizome dataset GO Biological Process Annotations 2023
Set type: biological process
Association: gene-biological process associations from curated gene annotations
Measurement: association by literature curation

Any process that increases the rate, frequency or extent of kidney development. Kidney development is the process whose specific outcome is the progression of the kidney over time, from its formation to the mature structure. The kidney is an organ that filters the blood and excretes the end products of body metabolism in the form of urine. (Gene Ontology, GO_0090184)

Genes (7):
- NOG (noggin)
- MYC (MYC proto-oncogene, bHLH transcription factor)
- BMP4 (bone morphogenetic protein 4)
- SOX8 (SRY-box transcription factor 8)
- FOXD1 (forkhead box D1)
- PPP3CA (protein phosphatase 3 catalytic subunit alpha)
- SOX9 (SRY-box transcription factor 9)

Link: http://amigo.geneontology.org/amigo/term/GO_0090184
